interstrand cross-link repair
Macaca mulatta, Gene Ontology annotations

Removal of a DNA interstrand crosslink (a covalent attachment of DNA bases on opposite strands of the DNA) and restoration of the DNA. DNA interstrand crosslinks occur when both strands of duplex DNA are covalently tethered together (e.g. by an exogenous or endogenous agent), thus preventing the strand unwinding necessary for essential DNA functions such as transcription and replication.

Identifier: GO:0036297
Synonyms: ICL repair
Parent terms: is a DNA repair
Child terms with annotated genes: recombinational interstrand cross-link repair (2); nucleotide-excision repair involved in interstrand cross-link repair (2)
Aspect: biological process
Evidence codes: IBA biological aspect of ancestor; IEA electronic annotation

Genes annotated directly (5):
- DCLRE1A (DNA cross-link repair 1A): involved in, IBA
- DCLRE1C (DNA cross-link repair 1C): involved in, IBA
- FAN1 (FANCD2 and FANCI associated nuclease 1): involved in, IEA; IBA
- LOC716070: involved in, IBA
- RAD51AP1 (RAD51 associated protein 1): involved in, IEA; IBA

Genes annotated directly: involved in, IEA (19):
FANCF FAAP24 FANCG FAAP100 FANCE HROB XRCC3 FIGNL1 FANCB FANCA VCP SPRTN FIRRM NUCKS1 FANCC FANCL RFWD3 RAD51 POLN

Genes annotated directly: involved in, IBA; IEA (5):
- DCLRE1B (DNA cross-link repair 1B)
- ERCC6L2 (ERCC excision repair 6 like 2)
- EXO5 (exonuclease 5)
- FANCM (FA complementation group M)
- HMCES (5-hydroxymethylcytosine binding, ES cell specific)

Further genes annotated to more specific terms (4):
ERCC4 XPA MCM8 MCM9
